Organism: Homo sapiens
Source: Probes & Drugs

Targets (18):
- PRKCD (protein kinase C delta): inhibitor; biochemical pActivity 5.82
- ADCK1 (aarF domain containing kinase 1): inhibitor; biochemical pActivity 5.94
- PIK3CD (phosphatidylinositol-4,5-bisphosphate 3-kinase catalytic subunit delta): inhibitor; biochemical pActivity 6.97
- PRKD3 (protein kinase D3): inhibitor; biochemical pActivity 6.45
- PRKCQ (protein kinase C theta): inhibitor; biochemical pActivity 5.8
- IARS1 (isoleucyl-tRNA synthetase 1): inhibitor; biochemical pActivity 5.68
- PRKD2 (protein kinase D2): inhibitor; biochemical pActivity 6.16
- CSNK1A1 (casein kinase 1 alpha 1): biochemical pActivity 6.1
- AKT1 (AKT serine/threonine kinase 1): biochemical pActivity 8.0
- YCK2: biochemical pActivity 6.8; cellular pActivity 7.0
- ROCK1 (Rho associated coiled-coil containing protein kinase 1): biochemical pActivity 5.28
- MAPK14 (mitogen-activated protein kinase 14): biochemical pActivity 5.62
- CIT (citron rho-interacting serine/threonine kinase): inhibitor; biochemical pActivity 5.95
- TNIK (TRAF2 and NCK interacting kinase): inhibitor; biochemical pActivity 6.85
- CSNK1D (casein kinase 1 delta): inhibitor; biochemical pActivity 6.15; cellular pActivity 7.0
- CSNK1E (casein kinase 1 epsilon): inhibitor; biochemical pActivity 5.93; cellular pActivity 6.7
- PRKACB (protein kinase cAMP-activated catalytic subunit beta): inhibitor; biochemical pActivity 5.76
- GAK (cyclin G associated kinase): inhibitor; biochemical pActivity 5.82

Compound: GSK507358A
